Phenotype: cell cycle process
Species: Danio rerio
Database: ZFIN single-gene phenotypes, by affected structure or process
Description: The cellular process that ensures successive accurate and complete genome replication and chromosome segregation.
Identifier: GO:0022402
Parent terms: is a cellular process; part of cell cycle
Child terms with annotated genes: re-entry into mitotic cell cycle (1); cytokinesis (7); spindle organization (9); chromosome segregation (20); sister chromatid cohesion (5); centrosome cycle (4); centriole replication (1); cytokinetic process (3); cell cycle phase transition (11); spindle elongation (1); spindle midzone assembly (1); centrosome duplication (3); centrosome separation (2); chromosome separation (2); chromosome movement towards spindle pole (4); spindle localization (12); G1 to G0 transition (4); meiotic cell cycle process (10); mitotic cell cycle process (40)
Aspect: biological process

Genes whose perturbation gives this phenotype (8):
- nde1 (nudE neurodevelopment protein 1): (disrupted) WT + MO1-nde1 ZDB-PUB-110325-15
- sec13 (SEC13 homolog, nuclear pore and COPII coat complex component): (arrested) sec13<sq198/sq198> (AB) ZDB-PUB-120529-7
- insm1a (INSM transcriptional repressor 1a): (temporally extended) WT + MO3-insm1a ZDB-PUB-130709-31
- irx7 (iroquois homeobox 7): (disrupted) AB + MO3-irx7 ZDB-PUB-120430-19
- smarcal1 (SWI/SNF related, matrix associated, actin dependent regulator of chromatin, subfamily a-like 1): (arrested) AB + MO1-smarcal1 ZDB-PUB-100105-21
- swap70b (switching B cell complex subunit SWAP70b): (disrupted) vu12Tg + MO2-swap70b ZDB-PUB-110901-28; (disrupted) vu12Tg + MO3-swap70b ZDB-PUB-110901-28
- pes1 (pescadillo ribosomal biogenesis factor 1): (disrupted) pes<vu166/vu166>; vu12Tg ZDB-PUB-120306-13
- grk3 (G protein-coupled receptor kinase 3): (disrupted) AB + MO2-grk3 ZDB-PUB-090616-35

Further genes annotated to more specific terms (69):
antxr2a, aurka, aurkb, birc5a, birc5b, bmb, bmpr1bb, brca2, cdc16, cdc26, cdc6, cdh2, cdk5rap3, cenph, cenpt, cenpw, cetn4, cfy, dchs1b, dctn2, ddx4, depdc1b, diaph2, dync1li2, e2f5,
epas1b, esco2, espl1, ewsr1a, ewsr1b, gcna, ift88, igf2bp3, imo, llgl1, mafba, mcm3l, mlh1, mybl2b, ncapg, nebel, numa1, odad3, pals1a, pdcd2, plk1, plk4, prickle1a, racgap1, rack1,
rad21a, rb1, rhoab, rnu12, sass6, scrib, scrt2, slbp, smc3, spo11, stil, sycp1, sycp2, top2a, vangl2, wdr36, wtip, ybx1, zfyve26
